microRNA: gga-miR-6617-3p
Species: Gallus gallus
Database: miRDB v6.0
Method: targets predicted by MirTarget, scored from 50 to 100; a score above 80 is most likely real

Predicted targets, score 80 to 90 (98):
AAK1, AGTPBP1, ALDH1L2, ANGPTL4, ANKFY1, ANKRA2, ARL14EP, ARL5B, ATRX, BNC1, BTD, CEP128, CERK, CNST, CNTNAP4, COL24A1, COL4A3, CPLX1, CRYAB, DCAF5, DLG5, DSE, ENTPD1, FABP7, FAM126B,
FAM198A, FHOD3, FSD2, FUBP3, GHRL, GNA12, GNAQ, GPR155, GPR174, GPR63, HID1, HS3ST3A1, IPO7, IST1, ITGA8, KPNA2, KPNA4, KYAT3, LHX9, LOC101747500, LOC421506, LPIN1, LRRC66, LRRTM1, LYRM1,
MAN2A1, MBOAT2, MGP, MPLKIP, MUT, NAP1L4, NDUFA4, NFKBIZ, NPAS3, NR2E1, NTS, NUDT3, OSBPL11, OTOP3, PANK3, PDCL2, PHC3, PICALML, PLA2G4B, PLEKHG7, PRDM15, PRKAB1, RAB14, RAB39A, RAB3C,
RALGAPA1, RBMS3, RGS12, RNF149, ROCK2, RRM2B, RSPH9, SERPIND1, SH3YL1, SHISA1, SIM1, SLC35G1, SOAT1, SORBS2, SPDL1, TASOR, THBS1, TIAL1, TMEM41B, VAT1L, VSNL1, ZC3H12B, ZEB1

Predicted targets, score 90 to 100 (44):
ACTR3B, AK4, ANKRD13C, B3GALT6, BMPR2, CHPT1, CNOT8, DDX5, EPB41L4A, ERBB4, FBXL15, FSHB, GAN, GEN1, HACD2, IL18, INO80C, INPP4A, KLHL15, LYPD6, MET, MIGA2, NHS, OXSR1, PLPP3,
RGS20, RNF138, RUNX1, RXFP1, SERAC1, SLC12A8, SLC2A13, SLC38A11, STX7, TAAR2, TCF7L2, TFDP1, TLL1, TMEM168, UQCRB, USP31, XKR6, YWHAE, ZMPSTE24

Transcript models since retired from RefSeq, score 80 or more (151):
XM_015294810, XM_015290647, XM_015288658, XM_015289468, XM_015285588, XM_015285595, XM_015292913, XM_015281232, XM_015288799, XM_015289957, XM_015285589, XM_015289465, XM_015293960, XM_015285571, XM_015293770, XM_015285570, XM_015276090, XM_015282602, XM_004936634, XM_015276513, XM_004942952, XM_004935981, XM_004938482, XM_015275753, XM_015288794,
XM_015289871, XM_015285587, XM_015292908, XM_015296684, XM_015292911, XM_004937731, XM_015276092, XM_004942402, XM_015276873, XM_015288555, XM_015285584, XM_421849, XM_004943237, XM_015289190, XM_015290688, XM_015277780, XM_004942406, XM_004938488, XM_015285583, XM_015294809, XM_015285598, XM_015285577, XM_015286592, XM_015288554, XM_015297337,
XM_004942407, XM_004945484, XM_015299299, XM_015293581, XM_015272569, XM_419777, XM_004935779, XM_015292914, XM_015276512, XM_015294808, XM_015300028, XM_015285540, XM_015277773, XM_015280708, XM_015277735, XM_015293054, XM_015288548, XM_015288466, XM_015293396, XM_413799, XM_015293052, XM_015285585, XM_015294806, XM_015285579, XM_004935987,
XM_001233924, XM_004941095, XM_015285578, XM_015277444, XM_015292910, XM_004934965, XM_015289192, XM_015285575, XM_015290252, XM_015292907, XM_004937723, XM_424470, XM_015285582, XM_015290657, XM_004936633, XM_015290507, XM_015285576, XM_015276514, XM_015288556, XM_004935331, XM_015288709, XM_015285597, XM_004938489, XM_015282604, XM_015296685,
XM_015285581, XM_004938480, XM_004937722, XM_004942404, XM_015288805, XM_015292918, XM_015283886, XM_004937725, XM_015295971, XM_004945190, XM_015300386, XM_004941066, XM_015290649, XM_015283962, XM_015283959, XM_015289598, XM_015285580, XM_015288465, XM_015292915, XM_015290656, XM_015292919, XM_420402, XM_015296683, XM_015294807, XM_015289185,
XM_004943818, XM_015292912, XM_015292917, XM_015292916, XM_015297336, XM_015289467, XM_015289199, XM_015289870, XM_015283960, XM_015288813, XM_015292909, XM_015289969, XM_015285599, XM_004941096, XM_015286162, XM_001232100, XM_015289726, XM_015285573, XM_004935980, XM_004942018, XM_015285591, XM_015285572, XM_425704, XM_015277286, XM_015282606,
XM_015285574
